# endoribonuclease activity, cleaving siRNA-paired mRNA

Organism: Xenopus tropicalis
Source: Gene Ontology annotations
Aspect: molecular function
Evidence codes: IEA electronic annotation; ISS sequence or structural similarity

Catalysis of the endonucleolytic cleavage of the mRNA in a double-stranded RNA molecule formed by the base pairing of an mRNA with an siRNA, yielding 5'-phosphomonoesters.

Genes annotated directly (1):
- ago2 (argonaute 2, RISC catalytic component): enables, IEA; ISS

Identifier: GO:0070551
Parent terms: is a RNA endonuclease activity producing 5'-phosphomonoesters, hydrolytic mechanism
